Organism: Nakaseomyces glabratus CBS 138
Source: Gene Ontology annotations
Aspect: molecular function
Evidence codes: IEA electronic annotation

Genes annotated directly (2):
- CAGL0G03311g: enables, IEA
- CAGL0L12606g: enables, IEA

GO term: isoleucine-tRNA ligase activity
Catalysis of the reaction: L-isoleucine + ATP + tRNA(Ile) = L-isoleucyl-tRNA(Ile) + AMP + diphosphate + 2 H+.
Identifier: GO:0004822
Synonyms: isoleucyl-tRNA synthetase activity
Parent terms: is a aminoacyl-tRNA ligase activity
